Phenotype: increased thickness of the neural plate
Species: Xenopus laevis
Database: Xenbase phenotype annotations
Description: An increase in the thickness of the neural plate.
Identifier: XPO:0103916
Synonyms: thickened neural plate

Genes whose perturbation gives this phenotype (2):
- vangl2.L (VANGL planar cell polarity protein 2 L homeolog): morpholino injection PMID:26079437
- vangl2.S (VANGL planar cell polarity protein 2 S homeolog): morpholino injection PMID:26079437
